Organism: Arabidopsis thaliana
Source: Gene Ontology annotations
Aspect: molecular function
Evidence codes: IBA biological aspect of ancestor

Genes annotated directly (1):
- SWC2 (DNA binding protein SWC2): enables, IBA

Further genes annotated to more specific terms (2):
FAS1, SPT16

GO term: histone chaperone activity
Binding to and carrying a histone or a histone complex to unload or deposit it as a nucleosome. The histone can be newly synthesized or result from nucleosome disassembly (either spontaneously, or by a histone chaperone).
Identifier: GO:0140713
Synonyms: histone carrier activity
Parent terms: is a protein carrier activity
Child terms with annotated genes: H3-H4 histone complex chaperone activity (1); H2A-H2B histone complex chaperone activity (1)
